Organism: Homo sapiens
Source: ChEA3 tissue library, colon
Content: genes co-expressed with the factor in samples of this tissue

Co-expressed genes (300):
RANBP2, BLTP2, PDS5A, PPP4R2, CNOT1, EIF4B, HECTD1, WAPL, INO80, PDZD8, NSD1, LRPPRC, RBM27, CAPRIN1, RLIM, MLH3, UHMK1, AHCTF1, KDM3B, CHD8, DYNC1H1, UBE3A, BAZ1B, BCLAF1, SRPK1,
CLTC, FAM199X, ZNF770, CDK13, MED13, ZFP62, NUP205, UBE3C, TNPO3, ARHGAP35, ICE1, OPA1, TRIP12, SBNO1, TTC3, ZBTB41, RAD50, TOMM70, RBAK, TGS1, CLPX, SOCS7, CDK12, CPD, TPR,
AGGF1, TRIP11, TOPBP1, TOP2B, NBAS, NUP50, PUM1, IARS2, TASOR, CENPF, USP1, ECPAS, DDI2, ZNF443, TYW1, TMPO, CUL4A, ZBED4, LRP6, CDYL, G3BP2, RP5-862P8.2, VWA8, TRIM33, USP7,
POLR2B, STT3B, SPTLC2, KNL1, SELENOI, ZSCAN29, ROCK2, XPO1, ANKIB1, UBA6, ANAPC1, PAPOLA, DSP, NUP133, ZC3H11A, DHX9, ZNF24, CHD1, MSH3, ZNF146, RBM12, CEP192, CAND1, FAM20B, EIF3A,
ZNF12, MAP3K4, TNPO1, KLHDC10, PLEKHA8, NUCKS1, VPS41, MAP3K9, DNA2, UBR1, POGK, RYK, ZMYM1, DDX21, ZNF236, SLTM, RC3H2, EXOC5, KIF11, CKAP5, AL109923.1, SMARCAD1, ATAD1, BDP1, USP24,
TOPORS, GAS2L3, THOC2, CHD7, MIS18BP1, ARFGEF2, SET, ESYT2, TASOR2, IPO7, PPP6R3, ATP13A3, THAP12, CASK, KIF21A, SMARCC1, STAG1, FBXO28, RRN3, MATR3, MIOS, SCAF8, FAN1, CCSAP, NAA15,
SMC3, ZBED6, CUL3, CDC40, GSPT1, LMBR1, DEK, EXOC8, PDIK1L, SMC5, PTPN11, TFAM, ZNF644, MIB1, DNM1L, NSD2, EPRS1, PLLP, NUP153, CEP350, AASDH, NARS1, GATC, EIF2S3, KIF5B,
ECT2, AC096949.1, CSNK1A1, PCNT, XRN2, SND1, RIF1, STARD7, RAB3GAP2, PPM1H, YY1, TPP2, DIS3, ARHGEF12, ZNF184, SLC38A1, SRSF1, VPS54, TRIM24, SERINC5, APPL1, ARHGAP5, GOLGA4, GTF2I, HERC2,
CELF1, KTN1, NFXL1, TFRC, TMED8, RNF6, RPL6, SETD3, LRRC58, STRN, KDM5A, CYP51A1, ZZZ3, INTS2, PKP4, SGPL1, ARPP19, BIVM-ERCC5, ASPM, OSBP, ZKSCAN1, YME1L1, TMX2P1, BAZ1A, PRKAR2A,
PPIL4, DCLRE1A, ZNF398, NIPA1, FANCM, PAXIP1, BAG5, ZNF367, KAT6A, USP22, FBXO45, DNAJA2, RALGAPB, ADAM10, TCAF1, MFHAS1, MAPK1, UTP20, KIF14, ATMIN, MAN1A2, ABCB10, DESI2, SPAST, AQR,
TXNRD3, RLF, RPS6, SLK, RFC1, CAMSAP1, TXLNG, UTP14C, OTUD3, DYRK1A, MAN2A1, CARNMT1, IARS1, NAB1, ESF1, CANX, MGA, SF3B3, LARS2, HNRNPF, SETX, ZNF623, CENPE, NCBP1, CHD4,
RPL26, HNRNPU, BRD7, RPL7, GTF3C3, SP1, NOC3L, MTREX, PURB, CRK, REV1, NUP98, CPNE3, CRKL, GMPS, AGO1, EEF2, LTN1, PDXK, PSPC1, TRRAP, KIF24, MFN1, SMU1, GPSM2

Transcription factor: TCF20 (transcription factor 20)
